# Aldosterone from Steroidogenesis

Organism: Rattus norvegicus
Source: SMPDB, Enrichment Map gene sets
Note: members projected from human orthologs

Genes (6):
Gnb1 Cyp21a1 Gnaq Cyp11a1 Cyp11b2 Agtr1a

Identifier: SMP0121126
